# congenital stationary night blindness 1F

Organism: Xenopus tropicalis
Source: Alliance of Genome Resources disease annotations
Evidence codes: IEA electronic annotation

A congenital stationary night blindness characterized by autosomal recessive inheritance that has material basis in compound heterozygous mutation in the LRIT3 gene on chromosome 4q25.

Associated genes (1):
- lrit3 (leucine-rich repeat, Ig-like and transmembrane domains 3): implicated via orthology, IEA based on LRIT3 (Hsa), Lrit3 (Mmu)

Identifier: DOID:0110864
Synonyms: congenital stationary night blindness 1F autosomal recessive; congenital stationary night blindness, type 1F; CSNB1F; LRIT3-RELATED DISORDERS
Parent terms: is a congenital stationary night blindness; is a autosomal recessive disease
